Organism: Homo sapiens
Source: Enrichr
Each entry lists genes read from a pathway figure of a published paper.

STAT1, IFNGR1, IFNGR2, IFNG, JAK1, JAK2 (PMC3163574 F2)
TLR2, IL6, TRAF6, BAX, TNF, TRAF2, PAIP1, TLR4 (PMC3163776 F2)
SMAD3, IMPACT, TF, SMAD4, TRF, CRY1, SMAD7, DELEC1 (PMC7522758 GA1)
ATF3, MAPK10, BDNF, GAB1, GRB2, PDK1, NGF (PMC3164671 F5)
RET, GDNF, BCL2, CASP3, GFRA1 (PMC4327623 F2)
FLCN, BAD, PIR, PTEN, TSC2, TSC1, FNIP2, FNIP1 (PMC3164770 F5)
RHEB, TSC2, TSC1, RICTOR, PDK1, MTOR (PMC3164983 F1)
TRAF6, IRF3, TRADD, FADD, TRAF3, TRAF2, IRF7, TANK (PMC3165056 F4)
RHEB, TSC2, TSC1, ATF6, ATF4 (PMC3165799 F1)
SUCLA2, PDHB, SUCLG2, ACO2, MDH1 (PMC3166148 F3)
MYD88, TRAF6, IRAK1, RAC1, SOD1 (PMC3166203 F13)
MAVS, TRAF6, IRF3, TRAF3, IRF7, TAB2, TANK (PMC3166463 F1)
BAD, MLST8, BAX, PTEN, TSC2, RICTOR, MTOR, MDM2 (PMC3166778 F1)
APC, RHEB, HGF, LRP6, GATA6, MET, TSC2, MTOR (PMC4128856 F7)
TLR2, MYD88, IL6, TRAF6, IRAK1, IRAK4, TLR6, TLR4 (PMC3168677 F2)
SMAD3, LATS2, CRB3, LATS1, SMAD2, MST1 (PMC3168773 F2)
ATG3, CD4, TLR7, MTOR, ATG5, ATG12 (PMC3169181 F2)
AR, FES, FASN, FAS, FOS, FBL (PMC3169412 F1)
G6PC1, FES, GSK3B, TSC2, TSC1, SGK3, FOXO1, CDC42 (PMC3169508 F2)
MYD88, ECSIT, TRAF5, TRAF6, TRADD, TNF, TRAF2 (PMC316957 F9)
RHEB, NF1, PTEN, TSC2, TSC1, PDK1, MTOR (PMC6477881 F2)
FGF7, TRO, MAP2, RAC2, YWHAZ, DUSP14 (PMC3170448 F5)
SRC, LCK, CREM, CBLC, CRK (PMC3170587 F2)
BAD, BCL2, BAX, FADD, BID (PMC4522946 F6)
WEE1, PLK1, BORA, ATM, CDK1, MYT1, ATR, MDM2 (PMC3171706 F3)
FRMD6, WBP2, TAFAZZIN, AMOT, CD44 (PMC3172101 F1)
STAT1, STAT2, IRF3, IRF9, TRAF3, JAK1 (PMC3172156 F2)
GSK3B, APC, TEF, LRP6, LRP5 (PMC317355 F3)
BLK, LYN, SYK, BTK, BLNK, FYN, GRB2 (PMC1783068 F1)
APAF1, FAS, BCL2, BAX, FADD, BID (PMC3173728 F1)
XIAP, FAS, TRADD, BAX, FADD (PMC3173800 F2)
TTR, BAD, TRP63, ATM, PTEN, PRKRA, ATR, TP63 (PMC3174204 F6)
TGFB1, SMAD3, SMAD2, SMAD4, SMAD7 (PMC3174390 F1)
TGFB1, SMAD3, SMAD2, SMAD4, SMAD7 (PMC3174390 F4)
IL33, MYD88, TRAF6, IRAK1, IRAK4 (PMC3175149 F1)
TGIF2, RBL1, TFDP1, MYC, THBS1, E2F5 (PMC6038278 F2)
CR1, CR2, CD4, CCL5, TLR9 (PMC3175613 F3)
ACLY, RHEB, FASN, TSC2, TSC1, EIF4E, MTOR (PMC3176306 F1)
SMAD2, GSK3B, SMAD4, LTBP3, IGF1, SMAD7, MTOR, SMAD6 (PMC3177043 F2)
APC, LRP6, LRP5, HIPK2, DKK1 (PMC3177306 F2)

Collection: PFOCR Pathways 2023
